Organism: Schizosaccharomyces pombe
Source: Gene Ontology annotations
Aspect: cellular component
Evidence codes: ISO sequence orthology

Genes annotated directly (1):
- SPOM_SPBC1348.10C (phospholipase): is active in, ISO

Further genes annotated to more specific terms (7):
pho1, pho4, SPOM_SPAC186.03, SPOM_SPAC977.12, SPOM_SPBC21H7.03C, SPOM_SPBPB21E7.09, SPOM_SPBPB8B6.05C

GO term: periplasmic space
The region between the inner (cytoplasmic) and outer membrane (Gram-negative Bacteria) or cytoplasmic membrane and cell wall (Fungi and Gram-positive Bacteria).
Identifier: GO:0042597
Synonyms: periplasm
Parent terms: is a cellular anatomical structure; part of extracellular region
Child terms with annotated genes: cell wall-bounded periplasmic space (7)
